BCL11B (BCL11 transcription factor B)
Homo sapiens, ChEA3 tissue library, circulatory

Content: genes co-expressed with the factor in samples of this tissue

Co-expressed genes (300):
CD247 RUNX3 CXCR6 RP11-325O24.5 ZNF157 CD2 FASLG RP3-370M22.8 CD96 P2RY10 AC093142.2 EREG PBX4 CALM1P1 CD6 UGT2B4 GRAP2 RPL11P5 BIK RPS20P1 CORO1A RP11-553E24.1 ATP5MKP1 RPL23AP89 FAM178B
RPL23AP69 AC098614.1 ASZ1 RPL23AP38 RP11-388B24.4 RP11-269C4.1 AC093826.1 PIK3R6 ZSCAN10 RP11-10F11.4 CALM1P2 ELOCP29 RP11-67P15.1 WNT10A PAEP AL355480.4 NEU4 RP11-377K22.2 RPS7P6 MIA RPL12P47 NBPF2P BATF AC098831.4 TERB1
RP11-302F12.4 ICOS LINC03040 RP1-249H1.3 AC073610.5 CTD-2218G20.1 EXD1 CD48 AL049794.1 RP5-1052M9.1 RPL34P18 SNRPFP1 RP11-174N3.4 MORF4L1P5 ARL6IP1P2 RP11-346C16.4 RP11-389O22.4 GZMA RPL17P2 AL049758.2 RP5-1174J21.1 RP1-273G13.2 AL645728.1 FAUP2 AP001052.1
WFDC8 RP5-1106E3.1 RP3-507I15.1 RPL6P27 RPL23AP19 RPL31P28 SNTN SMIM35 RPS20P21 SLC39A5 RPL18AP15 AC079922.2 IGHVII-23-1 GPR132 RP13-198D9.4 RP11-283C24.2 SRRM1P3 CLEC5A RP11-416H1.1 RP5-875O13.6 RP11-193H5.8 RPL34P6 SUN3 CIR1P1 HMGN2P10
SASH3 NCF1 AC093106.6 CTD-3193K9.1 RGS2 AC004953.1 RPS27P25 TTLL10 CLEC2D RP11-19G24.2 GZMK RP11-402P6.3 RP11-402P6.4 AC009362.2 AC090602.2 RP5-882O7.1 CREM SH2D2A NCF1C RPL23AP73 AC007325.1 RPS27P22 RP11-156G14.6 RP5-1099D15.1 RPS15AP18
RPL34P1 RP11-218F4.2 RPS15AP17 RPL37P15 RPL37P25 KRT8P30 H3P44 CEACAM4 AC002075.4 AKNA RPL34P34 RP4-799P18.5 RGPD1 NDUFB9P2 CNBD2 RPL21P122 RP11-339A11.1 ELOCP33 RP4-654H19.2 HDC AC025750.5 CTC-340A15.1 KRT42P FANCD2OS RP11-486A14.1
AC145141.1 AC007383.6 TMPRSS3 RPS20P24 RPL31P7 PTPN22 RP11-216N21.2 CTD-2186M15.1 RPL30P11 ILDR1 AL132640.1 AC133965.1 RPS19P3 FAM133CP AC009413.2 AP000936.1 NKG7 APOBEC3G RP11-383G6.4 SAP18P2 IL10 RP11-345J4.6 RP11-405L18.4 IGHVII-44-3 RP11-69L16.5
RPL31P50 ELOCP2 TMSB4XP2 ATP1B4 RP11-332E4.1 FRMD8P1 RP11-1217F2.1 RP11-6C10.1 NBPF17P RPL37P1 FBXW10 RPL17P11 RPS27P14 NBPF9 DEF6 GPR183 RP11-53I6.1 RP3-476K8.4 RP4-814D15.2 PLA2G2C TRAJ32 RPS19P1 RP11-20O24.1 RPL23AP16 AC019129.1
RPS20P10 PTMAP8 NCF1B ODCP ITIH4 RP11-445N18.3 AC079741.2 RP11-325E5.4 RP11-543P15.1 RPL10P3 CCL5 EEF1DP6 HSH2D RPL31P35 RNF43 CYCSP30 EIF1P1 RP5-837I24.5 RP11-402L1.12 AC006042.8 CTB-2L9.1 SKAP1 SLC36A3 CTC-398G3.1 RPL37P2
RP11-14K2.1 SLA2 TPSB2 CCL8 RPS18P13 HMGN2P9 CLPS RP11-102M11.1 GZMB MS4A2 RPL21P24 RPSAP73 PVRIG TASL RPL21P43 KLF2P1 RP11-25I15.1 SEC14L4 TRAJ50 CTD-2309H9.4 ASGR2 AOC1 RP11-115A15.2 RP11-347C18.1 MTCO3P8
HLA-DQB1 RP3-423B22.5 FUT3 RP11-208P4.1 RP11-289K10.1 CRLF2 RP11-820K3.3 TCHH AC013404.1 DGKB CTD-2057J6.2 RP11-435P24.2 RPL34P27 RP11-268I9.4 GS1-115M3.4 RP11-57C19.2 RASSF5 SDR42E2 RP11-75L1.2 RP11-190C22.1 RPS29P12 CTB-1048E9.7 C1DP4 TPRG1 COX7A2P2
RP11-234N17.1 MS4A6A AL353662.1 RPL39P28 SHCBP1L DBIP1 RP1-232L24.1 RP11-79E3.1 STMND1 OR4A14P RPL30P5 RP11-402P6.6 PA2G4P4 CCDC28A-AS1 PNRC2P1 FFAR1 RP11-346C16.1 RP11-1079K10.1 CLNK RP11-416L21.1 TRAV5 FCGR1CP CTB-47B8.1 RP3-477M7.5 RPL24P8
